Disease: myeloid neoplasm
Species: Homo sapiens
Database: Alliance of Genome Resources disease annotations
Description: A bone marrow cancer that is formed of any one of the bone marrow cells belonging to the granulocytic (neutrophil, eosinophil, basophil), monocytic/macrophage, erythroid, megakaryocytic and mast cell lineages.
Identifier: DOID:0070004
Synonyms: myeloid malignancy; myeloid tumor; myeloproliferative disorder; myeloproliferative disorders
Parent terms: is a bone marrow cancer
Child terms with annotated genes: chronic neutrophilic leukemia (1); erythroleukemia (1); myeloproliferative neoplasm (24); thrombocytosis (13); myelofibrosis (17); myelodysplastic/myeloproliferative neoplasm (18); chronic myeloid leukemia (61); Leukemoid Reaction (1); multiple myeloma (93)
Evidence codes: IAGP association of genotype and phenotype; IEP expression pattern; IMP mutant phenotype

Associated genes (10):
- CBL (Cbl proto-oncogene): implicated, IAGP PMID:22315494; IAGP PMID:19387008
- CD36 (CD36 molecule (CD36 blood group)): marker, IEP PMID:12479587
- ETV6 (ETS variant transcription factor 6): implicated, IAGP PMID:9044825
- F3 (coagulation factor III, tissue factor): marker, IEP PMID:16959024
- FGFR1 (fibroblast growth factor receptor 1): implicated, IMP PMID:15448205; IMP PMID:12969958
- GFI1B (growth factor independent 1B transcriptional repressor): marker, IEP PMID:19360458
- GPX1 (glutathione peroxidase 1): implicated, IAGP PMID:27077777
- JAK2 (Janus kinase 2): implicated, IAGP PMID:15858187; IAGP PMID:23845539
- MECOM (MDS1 and EVI1 complex locus): implicated, IAGP PMID:9044825
- MTHFR (methylenetetrahydrofolate reductase): implicated, IAGP PMID:23107469

Shown not to apply (1):
- JAK2 : not implicated, IAGP PMID:23845539

Further genes annotated to more specific terms (160):
ABCB1, ABCC2, ABCG2, ABL1, ACE, AGT, AKAP12, AKT1, ALB, APOE, ARHGAP26, ASXL1, B2M, BCL2L1, BCL2L10, BCR, CALR, CASP6, CBX7, CCN1, CCND1, CCND2, CCND3, CD40, CD40LG,
CD46, CD86, CDC42, CDKN1B, CDKN2A, CDKN2B, CFHR1, CHI3L1, CHORDC1, CPB2, CRKL, CSF2, CSF3R, CTLA4, CYP1A1, CYP2C19, CYP3A5, DDX41, DIDO1, DIS3, DNMT1, DNMT3A, DNMT3B, DSG2, E2F1,
ELANE, ENG, EPHX1, EPOR, ERCC1, ERCC2, EXOSC2, EZH2, FAS, FASLG, FCGR2A, FGFR3, FGG, FLT3, FLT3LG, FTO, GAB2, GATA1, GFI1, GPX3, GSR, GSTM1, GSTP1, GSTT1, H19,
HES1, HFE, HK1, HLA-DQA1, HLA-DQB1, HMOX1, ICAM1, IGF2R, IL10, IL1A, IL1B, IL1RN, IL4R, IRF4, IRF8, JAK3, KDM6A, KMT2A, KRAS, LIG4, MAF, MDM2, MEFV, MEIS3P2, MET,
MIR150, MIR155, MIR17, MIR320A, MPL, MTR, MTRR, MYB, NCOR2, NCSTN, NF1, NFKBIA, NONO, NOTCH2, NOX1, NQO1, NRAS, PDGFRB, PECAM1, PF4, PML, POLR1G, PON1, PRAME, PTPN11,
PTPN6, RANBP2, RBP1, ROBO1, SH2B3, SIPA1, SMAD4, SOD2, SPARC, SPP1, SRSF1, STAT5A, TCN2, TERT, TET2, TFRC, TGFB1, TGIF2, TGIF2LX, THPO, TNF, TNFRSF10A, TNFRSF17, TP53, TYMS,
USP15, VCAM1, VEGFA, VWF, XDH, XPO5, XRCC1, XRCC3, XRCC4, XRCC5
